Organism: Mus musculus
Source: Enrichr library MGI Mammalian Phenotype 2017
Set type: genes associated with a phenotype

Genes (18):
Casp3 Cdkn1c Col4a2 Cryab Cryba1 Crygc Dlg1 Fgf10 Foxe3 Glrx Hsf4 Lmx1b Med1 Mip Pxdn Pygo2 Sipa1l3 Sparc

Gene list: MP:0003237 abnormal lens epithelium morphology
